Organism: Xenopus tropicalis
Source: Alliance of Genome Resources disease annotations
Evidence codes: IEA electronic annotation

Associated genes (1):
- ermard (ER membrane-associated RNA degradation): implicated via orthology, IEA based on ERMARD (Hsa)

Disease: periventricular nodular heterotopia 6
A periventricular nodular heterotopia that has material basis in heterozygous mutation in the ERMARD gene on chromosome 6q27.
Identifier: DOID:0061269
Synonyms: PVNH6
Parent terms: is a periventricular nodular heterotopia; is a autosomal dominant disease
